Disease: familial hyperinsulinemic hypoglycemia 6
Species: Homo sapiens
Database: Alliance of Genome Resources disease annotations
Description: A hyperinsulinemic hypoglycemia characterized by autosomal dominant inheritance of excessive insulin secretion, asymptomatic hyperammonemia and episodes of hypoglycemia induced by fasting or protein rich meals that has material basis in mutation in the GLUD1 gene on chromosome 10q23.3.
Identifier: DOID:0070217
Synonyms: GLUD1-RELATED CONDITION; HHF6; HI/HA syndrome; hyperinsulinism-hyperammonemia syndrome
Parent terms: is a autosomal dominant disease; is a hyperinsulinemic hypoglycemia
Evidence codes: IAGP association of genotype and phenotype

Associated genes (1):
- GLUD1 (glutamate dehydrogenase 1): implicated, IAGP
